Organism: Escherichia coli K-12 MG1655
Source: iModulonDB, dataset precise815
Method: independent component analysis of an RNA expression compendium
Expression variance explained: 0.05%

Member genes:
- yojO (b4604): uncharacterized protein YojO

iModulon: SG_yojO iModulon
Category: Unknown
